# abnormal mesenchymal cell differentiation involved in lung development

Organism: Mus musculus
Source: Mouse Genome Informatics, Mammalian Phenotype annotations of single-gene genotypes

abnormal or arrest of differentiation of the mesenchymal cell population in the developing lung

Genes whose perturbation gives this phenotype (3):
- Pthlh (parathyroid hormone-like peptide): Pthlh<tm1Hmk>/Pthlh<tm1Hmk> PMID:15162506
- Nkx2-1 (NK2 homeobox 1): Nkx2-1<tm1Jaw>/Nkx2-1<tm1Jaw> PMID:12829717
- Bclaf1 (BCL2-associated transcription factor 1): Bclaf1<tm1Raz>/Bclaf1<tm1Raz> PMID:19008920

Identifier: MP:0011145
Synonyms: abnormal lung mesenchymal cell differentiation; abnormal pulmonary mesenchymal cell differentiation
Parent terms: is a abnormal lung development; is a abnormal cell differentiation
